GO term: CAAX-box protein processing
Species: Canis lupus familiaris
Database: Gene Ontology annotations
Description: The second process in a series of specific posttranslational modifications to the CAAX box region of CAAX box proteins, in which the last three amino acids of the protein (AAX) are removed by proteolysis.
Identifier: GO:0071586
Parent terms: is a protein processing; part of CAAX-box protein maturation
Aspect: biological process
Evidence codes: IBA biological aspect of ancestor; IEA electronic annotation

Genes annotated directly (2):
- RCE1 (Ras converting CAAX endopeptidase 1): involved in, IEA; IBA
- ZMPSTE24 (zinc metallopeptidase STE24): involved in, IEA; IBA
